# Non-arteritic ischemic optic neuropathy

Organism: Homo sapiens
Source: DisGeNET, all sources
Class: Disease or Syndrome

Score below 0.1, mostly text-mined (6):
- F2 (coagulation factor II, thrombin)
- F5 (coagulation factor V)
- GP1BA (glycoprotein Ib platelet subunit alpha)
- GSTM1 (glutathione S-transferase mu 1)
- GSTT1 (glutathione S-transferase theta 1)
- MTHFR (methylenetetrahydrofolate reductase)

UMLS: C0338507
